# Dermatitis

Organism: Homo sapiens
Source: Enrichr library DisGeNET
Set type: genes associated with a disease
Resource: https://www.disgenet.org

Genes (189):
ABCA1, ADA, AHR, AKR1C3, ALDH7A1, ALOX5, ANXA6, AP2A1, APRT, ATP2C1, BCL11B, BLMH, BLNK, BTLA, CAMP, CASP14, CAT, CCL11, CCL17, CCL2, CCL26, CCL27, CCR10, CCR3, CD160,
CD19, CD274, CD40LG, CD74, CSF3, CTLA4, CX3CR1, CXCL1, CXCL11, CXCL12, CXCL17, CXCL8, CXCR2, CXCR3, DDC, DEFB1, DEFB4A, DEFB4B, DLX3, DSG1, EDN1, EGF, EGFR, F2RL1, FDFT1,
FLG, FLT3, FLT4, FN1, FOXP3, GATA3, GCH1, GRN, GSTK1, HCN2, HDAC3, HLA-B, HLA-DQA1, HMOX1, HPGDS, HPSE, ICAM1, IFIH1, IFNA1, IFNA13, IFNG, IKBKG, IL10, IL12RB2, IL13,
IL15, IL15RA, IL16, IL17A, IL17C, IL17D, IL18, IL1A, IL1B, IL1R1, IL1RN, IL2, IL21R, IL22, IL23A, IL24, IL27, IL2RA, IL31, IL33, IL4, IL5, IL6, IL9, IRAK1,
ISG20, ITGAE, ITGAM, ITGAX, ITGB2, KLK7, KLK8, KRT10, LEP, LGALS9, LPIN2, LTBR, MAPK3, MCC, MIF, MIR146A, MIR155, MIR21, MIR26B, MIR31, MMP2, MMP3, MMP9, MYD88, MYDGF,
NFKB1, NLRC4, NLRP3, NOD2, OSM, PAEP, PARP1, PBK, PCLAF, PDCD1, PIK3CD, PIK3CG, PLA2G4A, PLAU, PLAUR, PLCB3, PLG, PPARA, PREP, PSTPIP1, PTGDS, PTGS2, PTPN22, RABGEF1, RIPK1,
S100A7, S100A8, S100A9, SCART1, SHARPIN, SLCO6A1, SOD3, STAT5A, STAT5B, STAT6, STK10, TAM, TBPL1, TFAP2A, TGFB1, THBD, THBS1, TLR2, TLR7, TLR9, TNF, TNFRSF1A, TNFSF14, TNFSF15, TNIP1,
TP53, TRAF3IP2, TRIM21, TRPA1, TRPV3, TSC22D3, TSLP, TYK2, TYRP1, UBASH3B, VCAM1, VEGFC, ZDHHC13, ZFP36
